Organism: Homo sapiens
Source: Enrichr library Rare Diseases AutoRIF Gene Lists
Set type: genes associated with a disease
Resource: https://amp.pharm.mssm.edu/geneshot/

Genes (17):
CACNA2D1 CD68 IL18R1 IL18RAP IL33 IL33R MYOD1 NDUFAF2 NDUFB11 NDUFB9 NODAL RAN RANGRF S100A12 S100A8 S100A9 TPM3

Gene list: Infantile histiocytoid cardiomyopathy
